Organism: Homo sapiens
Source: ChEA3 tissue library, heart
Content: genes co-expressed with the factor in samples of this tissue

Co-expressed genes (300):
MTURN, ZNF814, XRN1, PLEKHJ1, SP3, MED13, ANKRD40, TAL1, PPP6R3, NBEA, SRD5A3, SLC25A45, ATF7IP2, ZFPM2, ZNF382, GTF2H2C, ANKRD13C, ANKHD1, UBE3D, ZNF69, HEXIM1, SPTLC1, ST6GAL2, ROCK2, PMM2,
CAVIN2, PTMAP2, FAM110A, PDE11A, RAB3A, IRF2, SFSWAP, ZNF169, FTH1P11, UBE2W, USP49, CENPO, TOM1L1, PTMAP5, CD226, RFC1, MTRNR2L5, TUT7, FAR2P2, KCNH1, RP11-307A17.2, HNF1A, C1orf210, SLC22A2, AC005336.5,
ZNF764, RHOF, XPO5, RPF2, CYP4F3, KCTD21, USP24, DCDC2, PCYT1B, BCOR, GCA, MTCO1P53, SPPL2A, PHF8, WDR55, KIAA0513, R3HCC1L, ANKFN1, MCTP1, RHPN2, SLC39A10, NUAK2, ARHGAP26, OGFRL1, LIMS3,
FGFR1OP2, ZNF257, CLEC4E, RPS7P1, IDE, FAAP24, ATF1, EPHA7, FLAD1, UBE2V2, SHLD2P2, RP11-209M4.1, ENKUR, CXCR2P1, RP11-278L15.6, GAPDHP67, KDM3A, METTL13, BTK, SRSF1, DNTTIP2, UPF3B, SAMHD1, VPS37C, RUFY1,
EVA1C, CDT1, RNF24, FBXO41, GGA3, BAIAP2L1, RNF123, ZC3H4, PPP4R2, D2HGDH, MACIR, LMTK1, PCM1, RBM12B, ADNP, RAP2B, ZMIZ1, P2RX1, SRSF4, ADAP1, DRG1, ZNF519, ITPKC, LRBA, TNPO3,
GTF2IRD2, TULP4, CCDC171, SLC45A4, TLE3, PDS5A, ADAMTSL2, CGRRF1, CHD1, MCM5, PPA2, CREBBP, RAB35, STXBP4, PUS7L, ZNF141, CD68, TXLNA, MARCHF7, AP1M1, GOLM2, GPATCH2L, TBL1XR1, POLD1, SAP30BP,
ZNF142, UBR4, ARPP19, FAM227A, IGFL4, ERCC6L2, ZNF254, SIGLEC8, INO80D, GNAO1, SMG7, ZNF543, ANKRD28, ZNF462, CNOT1, AMT, ZNF490, RBM8A, ANKRD36C, CEP152, NPAP1, PEX6, AXIN1, MICALL2, RP11-226E21.4,
RP11-453N18.1, PFN1P2, TPH2, BIRC6, RP11-1023L17.1, LARP4B, ASXL3, KCNB1, BTBD3, ZNF625, ATAD2B, EFCAB3, NRIP1, ZNF549, HELB, DMXL2, AP000769.1, ANKRD36, CREB1, ZNF43, CDC14A, KIAA2012, STK17A, ZNF805, WRN,
ZNF708, DYNAP, IYD, ILF3, ERVW-1, TNFRSF1B, DERL1, ZNF780A, ADAM32, AC000367.1, ZNF714, ACVR2A, LCORL, DDHD1, ZNF273, ZNF736, ZBTB8B, EDRF1, HSD17B2, XRCC2, WDFY3, GSK3B, RDH16, SMARCE1, KIF6,
ZNF701, ZNF460, KIF27, HYCC2, RP11-317B17.4, TTC7B, AC113404.1, CDKL5, ARID1A, USP6NL, ZNF268, RP11-646I6.3, FANCC, EPC1, B4GALT5, REPS2, NXNL2, HACD3, ZNF678, LRRC37A4P, AL023806.1, EFCAB6, MCM9, SPATA17, NOTCH2NLA,
MYO9A, ZNF595, ZNF107, CECR7, EFHC1, SERINC3, MCPH1, CCDC30, CAMK2D, PTGS1, ESR2, ZNF44, CCDC88A, ZNF726, SCIN, CFL1P1, SSTR2, CCDC18, TBC1D32, SLC16A10, ARID2, ZBTB35, KAT6B, ZNF571, MTERF1,
OPRM1, GSTO2, ZNF37BP, MAGI2, ZNF551, SERPINA10, SRGAP1, DYRK2, ZNF790, TEX35, HNRNPA1P54, RP11-9J18.1, STAG2, ZMYM2, SMG1P1, SUZ12P1, AKR1B15, TANC1, SOX5, ZNF829, RAB11FIP2, CKAP2, NHSL3, ZNF85, ZNF876P

Transcription factor: LCOR (ligand dependent nuclear receptor corepressor)
